microRNA set: Stat6
Species: Mus musculus
Database: miEAA, miRTarBase mature

microRNAs (1):
- mmu-miR-23a-3p
